negative regulation of reactive oxygen species biosynthetic process
Rattus norvegicus, Gene Ontology annotations

Any process that stops, prevents or reduces the frequency, rate or extent of reactive oxygen species biosynthetic process.

Identifier: GO:1903427
Synonyms: down regulation of reactive oxygen species anabolism; down regulation of reactive oxygen species biosynthesis; down regulation of reactive oxygen species biosynthetic process; down regulation of reactive oxygen species formation; down regulation of reactive oxygen species synthesis; down-regulation of reactive oxygen species anabolism
Parent terms: is a negative regulation of biosynthetic process; is a regulation of reactive oxygen species biosynthetic process; is a negative regulation of reactive oxygen species metabolic process
Regulates: negatively regulates reactive oxygen species biosynthetic process
Child terms with annotated genes: negative regulation of hydrogen peroxide biosynthetic process (6)
Aspect: biological process
Evidence codes: IDA direct assay; IEA electronic annotation; IMP mutant phenotype; ISO sequence orthology; ISS sequence or structural similarity

Genes annotated directly (21):
- Ca3 (carbonic anhydrase 3): involved in, IDA PMID:10064618
- Eef1a1 (eukaryotic translation elongation factor 1 alpha 1): involved in, IMP PMID:23041468
- Mfn2 (mitofusin 2): involved in, IMP PMID:28483668
- Mir140 (microRNA 140): involved in, IMP PMID:32519270
- Ndufc2 (NADH:ubiquinone oxidoreductase subunit C2): involved in, IMP PMID:26888427
- Abcb7 (ATP binding cassette subfamily B member 7): involved in, IMP PMID:31511561
- Hspd1 (heat shock protein family D (Hsp60) member 1): involved in, IMP PMID:22547655
- Smarca4 (SWI/SNF related BAF chromatin remodeling complex subunit ATPase 4): involved in, IMP PMID:32105681
- Prkn (parkin RBR E3 ubiquitin protein ligase): involved in, IMP PMID:24096089
- Abcd2 (ATP binding cassette subfamily D member 2): involved in, ISS; IEA; ISO
- Ptgr1 (prostaglandin reductase 1): involved in, IDA PMID:9667737
- Coxfa4l2 (cytochrome c oxidase hypoxia associated subunit FA4L2): involved in, IEA; ISO
- Hif1a (hypoxia inducible factor 1 subunit alpha): involved in, IMP PMID:26071548; ISO
- Cflar (CASP8 and FADD-like apoptosis regulator): involved in, IMP PMID:18292530
- Mir21 (microRNA 21): involved in, IDA (part of cellular response to hydrogen peroxide; occurs in cardiac muscle cell; occurs in neonate stage) PMID:24237305
- Abcd1 (ATP binding cassette subfamily D member 1): involved in, ISS; ISO
- Adcy10 (adenylate cyclase 10): involved in, IMP PMID:32664470
- Ctns (cystinosin, lysosomal cystine transporter): involved in, IMP PMID:26482480
- Park7 (Parkinsonism associated deglycase): involved in, ISS; ISO
- Ppara (peroxisome proliferator activated receptor alpha): acts upstream of, ISO
- Sirt1 (sirtuin 1): involved in, IMP PMID:23422569

Genes annotated directly: involved in, ISO (5):
- Mir181a-1 (microRNA 181a-1)
- Mir181a2 (microRNA 181a-2)
- Rhoa (ras homolog family member A)
- Hbp1 (HMG-box transcription factor 1)
- Ins2 (insulin 2)

Further genes annotated to more specific terms (5):
Cycs, Fyn, Mpv17l, Prl, Stat3
